KEA 2015
Organism: Homo sapiens
Source: Enrichr
Each entry lists substrates of a kinase.

STAT1, STAT3, RPS6KA3, PTEN, PLCG1, DYRK1A, FGFR3 (FGFR3)
MARS1 (EIF2AK4)
PPP1R12A, MAP2K1, BAD, MYC, MAPK1, RAF1 (RAF1)
MAP2K2, MAP2K1, BAD, BRAF, TTK (BRAF)
RUNX2 (HIPK3)
MET, MST1R (MST1R)
STAT1, STAT3, PLCG1, FGFR4 (FGFR4)
GRK5, SNCG, BDKRB2, ADRB2, SNCA, TP53, SNCB (GRK5)
ATF2, H3C1, JUN, VRK1, BANF1, H3C12, TP53 (VRK1)
MAP2K1, BAD (ARAF)
H3C1, RAD9A (TLK1)
HDAC1 (BUB1B)
TNNI3, MYL9, MYLK, MYL12B (MYLK)
BECN1 (ULK2)
FCGR2A, FCGR2B, DBNL, FCGR2C (BLK)
SMAD1 (ACVR1)
VIM, NF2, PAK5, PACSIN1, RAF1, SYN1 (PAK6)
MYL9 (CIT)
LTK (LTK)
NTRK3, RASGRF1, SHC2, MAPK1 (NTRK3)
APP, SHC3, NTRK1, SHC1 (NTRK1)
DYRK2, TCF3 (MAP3K10)
CDK1 (PKMYT1)
MAP2K3, ELK1, MAP2K6 (TAOK2)
RIPK1, DAB2IP (RIPK1)
PXN (SLK)
CSF1R, MAP4K1, IRS1, FLT3, HCLS1, VAV2, SKAP2, PTK2 (CSF1R)
MAP2K4, MYL12B (MAP3K12)
CALD1, CTTN, MYO6, TNNI3, PAK3, STK4, RAF1, SYN1 (PAK3)
CRTC2, CEP250, CDK5R1 (SIK2)
IRAK1, PELI1, IRAK4, NCF1 (IRAK4)
RBM48, AKT1, AKT2 (TRIB3)
PDCD10 (STK25)
SLC12A3, STK39, WNK4 (WNK4)
BECN1, EEF2K, HSPB1 (MAPKAPK3)
MAP2K1 (MAP3K15)
STK16, DRG1 (STK16)
MAPT, PHKG1, PYGB, PYGM, PHKA1 (PHKG1)
CLSPN, PSIP1, RAD18, MCM2 (CDC7)
DYNLT4 (ACVR2A)
